GO term: negative regulation of myoblast differentiation
Species: Bos taurus
Database: Gene Ontology annotations
Description: Any process that stops, prevents, or reduces the frequency, rate or extent of myoblast differentiation. A myoblast is a mononucleate cell type that, by fusion with other myoblasts, gives rise to the myotubes that eventually develop into skeletal muscle fibers.
Identifier: GO:0045662
Synonyms: down regulation of myoblast differentiation; down-regulation of myoblast differentiation; downregulation of myoblast differentiation
Parent terms: is a negative regulation of cell differentiation; is a regulation of myoblast differentiation
Regulates: negatively regulates myoblast differentiation
Child terms with annotated genes: negative regulation of cardiac muscle cell myoblast differentiation (1)
Aspect: biological process
Evidence codes: IEA electronic annotation; ISS sequence or structural similarity

Genes annotated directly (3):
- DDIT3 (DNA damage inducible transcript 3): involved in, ISS
- TGFB1 (transforming growth factor beta 1): involved in, IEA; ISS
- TMEM182 (transmembrane protein 182): involved in, ISS

Genes annotated directly: involved in, IEA (7):
ANKRD2, PPARD, ID3, DLL1, SOSTDC1, MSTN, NOTCH1

Further genes annotated to more specific terms (1):
PRICKLE1
